transverse filament (GO:0000802)
Homo sapiens, miEAA, GO Annotations indirect mature

microRNAs (2):
- hsa-miR-124-3p
- hsa-miR-96-5p
